# Inh L5-6 SST ISX - Brain

Organism: Homo sapiens
Source: Enrichr library HuBMAP ASCTplusB augmented 2022
Set type: marker genes of a cell type
Resource: https://hubmapconsortium.github.io/ccf-asct-reporter/

Genes (102):
ABCC8, ACSL6, ADAM22, ADCY2, ADCYAP1R1, ADGRB3, AKAP6, AMER2, AMER3, ANKS1B, AP3B2, ARPP21, ASTN1, ATP1A2, ATP2B2, ATP8A2, BSN, CACNA1E, CACNB2, CACNB4, CADM2, CADPS, CALN1, CHGB, CLVS2,
CNKSR2, CNTN1, CNTNAP5, COL19A1, CTNNA2, DDX25, DGKB, DLG2, DLGAP1, DNM3, DPP6, ERBB4, ESRRG, FAM135B, FRRS1L, FUT9, GABRB2, GABRB3, GABRG1, GARNL3, GPLD1, GPM6A, GPR12, GRIA1, GRIA2,
GRIA4, GRIN2A, GRM1, GRM3, HCN1, KCNA2, KCNC1, KCND3, LGI1, LONRF2, LRRTM3, LSAMP, MAGI2, MAPK10, NRXN1, NTRK3, OPCML, OPRM1, OTUD7A, PEX5L, PHACTR3, PSD2, PTCHD1, RALYL, RIMS1,
RPH3A, SCG3, SCN1A, SCN2A, SHISA6, SLC1A2, SLC4A10, SLC7A14, SRGAP3, SRRM4, ST18, ST8SIA3, STXBP5L, SV2B, SVOP, SYP, TENM1, TNR, TRMT9B, TRPM3, UNC13A, UNC13C, UNC79, UNC80, VWC2,
WSCD2, ZNF483
